# MP_NASAL_INFLAMMATION

Organism: Mus musculus
Source: MSigDB 2026.2.Mm, Mammalian Phenotype Ontology

local accumulation of fluid, plasma proteins, and leukocytes in the proximal portion of the respiratory passages

Members (13):
- Ak7 (adenylate kinase 7)
- Cacna2d2 (calcium channel, voltage-dependent, alpha 2/delta subunit 2)
- Cebpe (CCAAT/enhancer binding protein epsilon)
- Cux1 (cut-like homeobox 1)
- E2f4 (E2F transcription factor 4)
- Gpc3 (glypican 3)
- Hydin (HYDIN, axonemal central pair apparatus protein)
- Nme5 (NME/NM23 family member 5)
- Npc1 (NPC intracellular cholesterol transporter 1)
- Stk36 (serine/threonine kinase 36)
- Trp73 (transformation related protein 73)
- Ttll1 (tubulin tyrosine ligase-like 1)
- Ulk4 (unc-51-like kinase 4)

Exact source: MP:0001866
